Transcription factor: FOXD4L4 (forkhead box D4 like 4)
Species: Homo sapiens
Database: ChEA3 tissue library, adipose
Content: genes co-expressed with the factor in samples of this tissue

Co-expressed genes (300):
RP11-539G18.1, RP11-568K15.2, MEIS2, RP11-627K11.3, RP11-305E17.4, DDX3P2, RP11-22B10.3, USF1P1, SPHAR, MTCO1P29, RP11-548K12.2, CTD-2593A12.3, RP11-58O3.1, RP11-415D17.1, COQ10BP2, MTND1P34, MTCYBP2, RPL23AP40, AC016831.3, CEACAMP2, RP4-744I24.4, AC073150.6, RP11-91K8.2, RP11-307I2.1, RP11-852E15.1,
TAS2R39, TRAPPC2P2, GOT2P1, RP4-669B10.6, RP11-670E13.3, RP1-308E4.1, RP11-386M24.1, ARL5AP2, RP11-329J18.4, RP11-337A23.5, RP11-256K9.1, CH507-152C13.4, SSXP10, RP11-360D2.1, RPL17P19, CTC-498M16.3, RP11-553D4.2, MTND5P5, RBISP2, RP4-800M22.4, CTD-2553L13.7, RP11-1109M24.7, PTP4A1P1, RPL31P52, RP11-311B14.1,
CTD-3193K9.1, RP11-129B9.2, RP11-59D5__B.3, RP11-480D4.4, RP11-449H3.2, CTD-3145H4.1, PIRT, RP11-541E12.1, AC000041.8, AL590762.11, RP11-651P23.2, ZNF726, OR1K1, RP11-677M14.6, RP11-754I20.3, HIGD1AP8, EXOC7P1, YY1P1, OR52I1, IGHVII-28-2, ARR3, HLA-T, TRIM60P19, MTND4P16, RP11-529J17.1,
RP11-72B4.2, RP3-525L6.2, ZBTB8OSP1, USP9YP14, AC079781.8, RP11-449L13.2, RP11-27M5.1, RPL32P26, FDPSP2, RP11-697H10.1, OR2A15P, BTBD10P2, RP11-210H10__A.1, RP4-717I23.2, AC093826.1, PTP4A1P3, CYP4A44P, OR2A5, GS1-124K5.9, OR5C1, RP11-718B12.5, RP11-445J14.1, RP11-474L11.5, OR52H1, RP11-635N19.2,
PPIAP30, CEACAMP1, MTCO2P27, AC006461.2, RPL32P34, CTB-152G17.5, CTD-2560C21.1, NDUFA8P1, GAPDHP16, TRAJ31, RFTN1P1, AC083822.2, RP11-289A15.1, RP11-434H6.2, HMGB3P14, HMGN2P30, EMBP1, OR2A14, CTD-2193P3.1, CYCSP40, LDHAL6A, RP11-428I12.1, RP11-428G5.7, RBMXL3, SLC25A6P3,
RPSAP63, ENPP7P8, HIGD1AP16, RP11-74D7.1, RP11-793H13.12, RP11-139F4.2, RP11-457M11.6, RP11-227G15.6, STH, BNIP3P4, AMZ2P2, ATP13A5, RP11-102M11.1, DPY19L2P4, LRRC10, RP11-708L7.7, RPL29P12, AC090286.2, GLRA1, RP11-108K3.5, RP13-13A3.1, RP11-602M11.4, RBM22P3, PDCL3P6, RP11-358D17.1,
RP1-20N2.7, TRPS1, BMP2KL, CTD-2037K23.1, RP11-462B18.1, RP11-792A8.1, RP11-232D9.2, AGGF1P8, RP11-454P7.1, CTD-2301A4.3, RP5-1115A15.2, YWHAQP6, RGS17P1, HMGN1P8, AC140725.7, AC087762.1, PRB1, CDSN, RP11-321E8.8, SPATA46, ITM2BP1, CYP4Z1, TMEM210, REC114, NECTIN4-AS1,
RP11-64D22.1, CTD-2272D18.2, RNGTTP1, CNGB3, BRCC3P1, DEFB108B, PAPOLB, RP11-15J10.9, AC002400.1, GS1-531I17.2, RP11-94P14.1, FAT1P1, RP11-152F13.10, RP11-255H23.5, PSG11, POLR2KP1, RP1-223H12.5, RP11-41L14.1, SPDYE7P, GJD4, RP11-157L3.9, OR7M1P, FAM217A, BMS1P13, AP000866.1,
RP3-472M2.2, RP11-392O18.2, AC013429.5, RPL12P20, AC009238.6, AC007677.2, MTND4P32, AC016894.1, RP11-417B4.3, PBX2P1, RP3-408N23.4, CTD-2224J9.7, KPNA7, CTD-2540L5.9, RPL7P15, CRIPTOP6, YBX1P3, RPL23AP66, FUT2BP, VSX1, BNIP3P42, AL928654.7, AL049758.2, KRT26, RNF138P1,
RP11-2J18.1, CCDC172, PRSS37, RPSAP40, SULT1C5P, GARS1P1, CTD-2033D24.2, ENPP6, RP11-29H23.6, TAS2R18P, RP11-568G11.5, ENO1P3, RBM17P1, ADGB, AC007000.10, RP11-214K3.5, RP11-309P22.1, RP11-488L18.3, RP11-123C21.1, AC005154.8, RP1-272E8.1, IGBP1P1, SPDYE8, RP1-190J20.2, MRPL42P6,
SLC2A3P2, NPY6RP, AC019070.1, POU5F1B, RPL30P2, RP11-46A10.8, RP11-453E17.4, RP11-82O19.2, CFAP100, CTC-398G3.1, TOP1P1, PHB1P19, RP11-117N2.2, AC107081.1, MAGEB10, RP4-635A23.3, C2CD4D, OR2A3P, PPIAP19, MTCO3P21, RP11-667M19.9, RNF212B, OR7E128P, MLLT10P1, COX6B1P3,
CH17-248H7.3, CTC-209L16.1, SLC51B, AC004945.1, RP11-144O23.22, SETP11, ERICH1, KRT17P8, KYNUP2, RPL7P26, TAF9BP1, RP11-241F15.10, MTND4P19, PRAMENP, KLF4P1, PKNOX2, CICP27, ETF1P1, RP11-152F13.13, CSMD3, CLEC19A, RP11-460N20.4, RP11-589M4.4, RPL36AP33, RP11-511H9.3
